small GTPase mediated signal transduction (GO:0007264)
Caenorhabditis elegans, WormEnrichr library GO Biological Process AutoRIF

Set type: genes linked to the term through PubMed papers that mention both

Genes (44):
cat-4, cdc-42, ced-10, daf-16, daf-2, dapk-1, dop-3, egl-10, egl-30, egl-8, eri-1, F46C5.9, gck-1, glr-1, goa-1, gon-2, gtl-2, igdb-2, ina-1, jun-1, kri-1, let-60, lig-4, lin-1, lin-18,
max-2, mig-2, mrck-1, mrp-1, pak-1, rab-5, rab-7, rabs-5, rbg-3, sem-5, srbc-64, srbc-66, tub-1, uig-1, unc-11, unc-5, unc-6, unc-73, vps-45
